Organism: Mus musculus
Source: singleCellBase
Tissue: Ovary

Markers, PMID 32294429 (1):
- Icam2 (intercellular adhesion molecule 2)

Markers, PMID 32759216 (4):
Ca2, Cx3cr1, Lcn2, Cldn5

Cell type: Endothelial cells, Ovary
Papers: Progesterone Receptor Serves the Ovary as a Trigger of Ovulation and a Terminator of Inflammation | Two distinct pathways of pregranulosa cell differentiation support follicle formation in the mouse ovary
